Organism: Schizosaccharomyces pombe
Source: PomBase single-locus phenotype annotations

Genes whose perturbation gives this phenotype (2):
- dhp1 (5'-3' exoribonuclease Dhp1): dhp1+ (wild_type, Knockdown, transcript expression level) PMID:34352089
- pac1 (double-strand-specific ribonuclease Pac1): pac1-AA (fusion_or_chimera, Not assayed or wild type, transcript expression level) PMID:34352089

Phenotype: decreased cleavage-dependent termination of RNA polymerase II transcription
A cellular process phenotype observed in the vegetative growth phase of the life cycle in which cleavage-dependent termination of transcription by RNA polymerase II is abnormal. In cleavage-dependent termination, co-transcriptional secondary structure-dependent endonucleolytic cleavage triggers RNA polymerase II transcription termination; transcripts are not polyadenylated, and are subsequently rapidly degraded in the nucleus. Termination of all transcripts, or a subset of transcripts, may be affected.
Identifier: FYPO:0007883
Synonyms: decreased cleavage-dependent RNA polymerase II transcription termination; decreased cleavage-dependent termination of RNA polymerase II transcription during vegetative growth
Parent terms: is a decreased termination of RNA polymerase II transcription
